Set: ighv
Species: Homo sapiens
Database: Harmonizome dataset GeneRIF Biological Term Annotations
Set type: biological term
Association: gene-biological term associations from literature-supported statements describing functions of genes
Measurement: association by literature curation

Genes (13):
BRAF, WWC1, LPL, ABCB1, CD38, TP53, SOX11, ADAM29, IGH, XPO1, FCRL2, ZAP70, NOTCH1
